Organism: Mus musculus
Source: MSigDB 2026.2.Mm, GO molecular function

Members (37):
- Adk (adenosine kinase)
- Ak1 (adenylate kinase 1)
- Ak2 (adenylate kinase 2)
- Ak3 (adenylate kinase 3)
- Ak4 (adenylate kinase 4)
- Ak5 (adenylate kinase 5)
- Ak6 (adenylate kinase 6)
- Ak7 (adenylate kinase 7)
- Ak8 (adenylate kinase 8)
- Ak9 (adenylate kinase 9)
- Clp1 (CLP1, cleavage and polyadenylation factor I subunit)
- Cmpk1 (cytidine/uridine monophosphate kinase 1)
- Cmpk2 (cytidine/uridine monophosphate kinase 2)
- Dck (deoxycytidine kinase)
- Dguok (deoxyguanosine kinase)
- Dtymk (deoxythymidylate kinase)
- Gm17949 (predicted gene, 17949)
- Guk1 (guanylate kinase 1)
- N4bp2 (NEDD4 binding protein 2)
- Nme1 (NME/NM23 nucleoside diphosphate kinase 1)
- Nme2 (NME/NM23 nucleoside diphosphate kinase 2)
- Nme3 (NME/NM23 nucleoside diphosphate kinase 3)
- Nme4 (NME/NM23 nucleoside diphosphate kinase 4)
- Nme6 (NME/NM23 nucleoside diphosphate kinase 6)
- Nme7 (NME/NM23 family member 7)
- Nme9 (NME/NM23 family member 9)
- Nol9 (nucleolar protein 9)
- Nt5c2 (5'-nucleotidase, cytosolic II)
- Pals1 (protein associated with LIN7 1, MAGUK family member)
- Pals2 (protein associated with LIN7 2, MAGUK family member)
- Pck1 (phosphoenolpyruvate carboxykinase 1, cytosolic)
- Pnkp (polynucleotide kinase 3'- phosphatase)
- Tk1 (thymidine kinase 1)
- Tk2 (thymidine kinase 2, mitochondrial)
- Uck1 (uridine-cytidine kinase 1)
- Uck2 (uridine-cytidine kinase 2)
- Uckl1 (uridine-cytidine kinase 1-like 1)

Set: GOMF_NUCLEOBASE_CONTAINING_COMPOUND_KINASE_ACTIVITY
nucleobase-containing compound kinase activity
Exact source: GO:0019205
